Breast_Middelburg05_13genes_Up_doxorubicin
Homo sapiens, GeneSigDB

Table 3 Microarray data from MCF-7 cells after 6-hour exposure to 500 nmol/L doxorubicin (relative to 0 hour) (Up-regulated) Up-regulated genes

Tissue: Breast
Study organism: Human
Platform: Custom cDNA Array
Source paper: PMID 15756011, Table3Up1

Genes (11):
PNRC1, LIMK2, TUBB4A, BOLA3, TOMM6, FBXO22, TP53INP1, SESN2, BBC3, ATP5PD, DLC1
